Organism: Drosophila melanogaster
Source: FlyEnrichr library GO Biological Process 2018
Set type: genes annotated to a Gene Ontology biological process

Genes (14):
bsf, CG17726, CG3270, CG5569, CG7382, CIA30, l(2)37Bb, ND-18, ND-20, ND-20L, ND-23, ND-B12, Nubpl, sicily

Gene set: mitochondrial respiratory chain complex I assembly (GO:0032981)
